Organism: Mus musculus
Source: Enrichr library MGI Mammalian Phenotype 2017
Set type: genes associated with a phenotype

Genes (25):
- Fosb (Fos B proto-oncogene, AP-1 transcription factor subunit)
- Eml1 (echinoderm microtubule associated protein like 1)
- Ap1s2 (adaptor-related protein complex 1, sigma 2 subunit)
- Btg1 (BTG anti-proliferation factor 1)
- Dgcr8 (DGCR8, microprocessor complex subunit)
- Nxf7 (nuclear RNA export factor 7)
- Tet1 (tet methylcytosine dioxygenase 1)
- Sorl1 (sortilin-related receptor, LDLR class A repeats-containing)
- Ube2a (ubiquitin-conjugating enzyme E2A)
- Gpr83 (G protein-coupled receptor 83)
- Wwc1 (WW, C2 and coiled-coil domain containing 1)
- Tmco1 (transmembrane and coiled-coil domains 1)
- Slc6a8 (solute carrier family 6 (neurotransmitter transporter, creatine), member 8)
- Prex1 (phosphatidylinositol-3,4,5-trisphosphate-dependent Rac exchange factor 1)
- Fgf14 (fibroblast growth factor 14)
- Slc12a5 (solute carrier family 12, member 5)
- L2hgdh (L-2-hydroxyglutarate dehydrogenase)
- Ccdc88a (coiled coil domain containing 88A)
- Nlrp6 (NLR family, pyrin domain containing 6)
- Brd7 (bromodomain containing 7)
- Sorcs3 (sortilin-related VPS10 domain containing receptor 3)
- Hfe (homeostatic iron regulator)
- Sp4 (trans-acting transcription factor 4)
- Shank3 (SH3 and multiple ankyrin repeat domains 3)
- Kmt2d (lysine (K)-specific methyltransferase 2D)

Set: MP:0012307 impaired spatial learning
